Compound: hydroxyzine
Species: Homo sapiens
Database: DSigDB
Evidence: approved drug, ChEMBL activity

Targets (5):
- CYP1A2 (cytochrome P450 family 1 subfamily A member 2)
- CYP2C19 (cytochrome P450 family 2 subfamily C member 19)
- CYP2C9 (cytochrome P450 family 2 subfamily C member 9)
- CYP2D6 (cytochrome P450 family 2 subfamily D member 6 (gene/pseudogene))
- CYP3A4 (cytochrome P450 family 3 subfamily A member 4)
